Gene list: positive regulation of lamellipodium morphogenesis
Species: Homo sapiens
Database: Harmonizome dataset GO Biological Process Annotations 2025
Description: Any process that activates or increases the frequency, rate or extent of lamellipodium morphogenesis. (Gene Ontology, GO_2000394)
Link: http://amigo.geneontology.org/amigo/term/GO:2000394
Set type: biological process
Association: gene-biological process associations from curated gene annotations
Measurement: association by literature curation

Genes (7):
ENPP2, SRC, ARHGEF7, CORO1C, RREB1, CORO1B, VIL1
